microRNA set: peroxisome targeting sequence binding (GO:0000268)
Species: Mus musculus
Database: miEAA, GO Annotations indirect mature

microRNAs (14):
mmu-miR-1195, mmu-miR-3082-5p, mmu-miR-3089-5p, mmu-miR-10a-5p, mmu-miR-10b-5p, mmu-miR-431-5p, mmu-miR-1192, mmu-miR-665-3p, mmu-miR-706, mmu-miR-669e-5p, mmu-miR-339-5p, mmu-miR-495-3p, mmu-miR-494-3p, mmu-miR-804
